Transcription factor: NF-YB3 (AT4G14540)
Species: Arabidopsis thaliana
Database: AGRIS AtRegNet

Unconfirmed direct targets, activated, PMID 25265867 (1):
- VND7 (vascular related NAC-domain protein 7)
